Transcription factor: Tbx5 (T-box 5)
Organism: Mus musculus
Source: UniBind robust binding sites (part 3 of 4)
Method: ChIP-seq peaks with a well-placed motif match, within 1000 bases of a transcription start site; from most of the collection's experiments

Genes with a site, most supported first, continued:
Selenoh, Med19, Tmx2, Gm28635, Zdhhc5, ENSMUSG00000097187, Ube2l6, Timm10, Rtn4rl2, Ptprj, Agbl2, Mtch2, ENSMUSG00000118479, Celf1, ENSMUSG00000082108, Rapsn, Psmc3, Gm13778, Mybpc3, Madd, Nr1h3, Ddb2, Lrp4, Ckap5, Arhgap1,
Harbi1, Atg13, Gm9821, Mir6999, Dgkz, ENSMUSG00000087018, Phf21a, Large2, Pex16, Mir7000, Mapk8ip1, D930015M05Rik, Cry2, Slc35c1, ENSMUSG00000085261, Chst1, Syt13, Tspan18, Cd82, Accs, Gm27027, Alkbh3, ENSMUSG00000075020, Api5, Trim44,
Elf5, Cat, Hipk3, ENSMUSG00000077236, Cstf3, Prrg4, Eif3m, Wt1, Wt1os, ENSMUSG00000098459, Rcn1, Pax6, Elp4, Immp1l, Dnajc24, ENSMUSG00000074981, Arl14ep, Kif18a, Bdnf, Ccdc34, Nop10, Slc12a6, ENSMUSG00000096764, Katnbl1, Grem1,
Scg5, Actc1, Aqr, Dph6, Gm13972, Cdin1, Gm13977, Meis2, ENSMUSG00000103562, Spred1, Gm13986, Thbs1, Fsip1, Gpr176, Eif2ak4, ENSMUSG00000084028, Bmf, Bub1b, Pak6, Plcb2, Inafm2, Ccdc9b, Disp2, Bahd1, ENSMUSG00000084802,
Rad51, Rmdn3, Gm14138, Dnajc17, Zfyve19, Vps18, Dll4, Gm14207, Ino80, Ndufaf1, Ltk, Rpap1, Tyro3, Mga, Pla2g4b, Sptbn5, Vps39, Tmem87a, Ganc, Zfp106, Snap23, Haus2, Lrrc57, Cdan1, Ubr1,
Tubgcp4, Zscan29, Trp53bp1, Gm14978, Ppip5k1, Serf2, Hypk, Serinc4, Wdr76, Frmd5, Golm2, Gm14019, Ctdspl2, Mageb3, Spg11, Sord, Duoxa1, Shf, Gatm, Coxfa4l3, Slc30a4, Bloc1s6, Bloc1s6os, Sema6d, Myef2,
Ctxn2, Shc4, Eid1, Secisbp2l, Cops2, Galk2, Gabpb1, ENSMUSG00000098024, Usp8, Trpm7, Itpripl1, Ciao1, Tmem127, Astl, Adra2b, Fahd2a, Kcnip3, Prom2, Mrps5, Zfp661, Mall, Mtln, Mertk, Tmem87b, Fbln7,
Zc3h8, Zc3h6, Gm10762, Ttl, ENSMUSG00000087151, Gm14029, ENSMUSG00000085485, Stk35, Snrpb, Nop56, Ebf4, Vps16, Pced1a, Mrps26, 4930473A02Rik, Avp, Fastkd5, Slc4a11, ENSMUSG00000089662, Dnaaf9, Atrn, ENSMUSG00000085566, Hspa12b, Cenpb, Ap5s1,
Mavs, Pank2, 5330413P13Rik, Pcna, ENSMUSG00000087377, Gpcpd1, Gm38455, Crls1, Gm14104, Tmx4, Plcb1, Mkks, Slx4ip, Gm56450, Jag1, Btbd3, Ism1, ENSMUSG00000085071, Tasp1, Ndufaf5, Esf1, Macrod2, Bfsp1, Dstn, Rrbp1,
Ovol2, ENSMUSG00000084837, Zfp133-ps, Sec23b, Smim26, Dtd1, ENSMUSG00000001768, Naa20, Crnkl1, Cfap61, Insm1, A930019D19Rik, Ralgapa2, Gm14114, Nkx2-4, ENSMUSG00000086509, ENSMUSG00000098763, Thbd, Cd93, Nxt1, Gzf1, Napb, Zfp120, Apmap, Acss1,
E130215H24Rik, Entpd6, Pygb, Snph, Psmf1, Rspo4, Angpt4, Mir1953, Fam110a, Slc52a3, Scrt2, Srxn1, Tcf15, Csnk2a1, Sox12, Zcchc3, Rem1, Id1, Bcl2l1, Mylk2, Foxs1, Pdrg1, Xkr7, Pofut1, Plagl2,
Kif3b, Nol4l, Mapre1, Snta1, 1700003F12Rik, E2f1, Zfp341, ENSMUSG00000097602, Chmp4b, Rpl5-ps2, Raly, ENSMUSG00000084897, Dynlrb1, Pigu, Mir695, Trp53inp2, Ncoa6, Ggt7, Gss, ENSMUSG00000085010, Edem2, Sack1c, Gdf5, Cep250, Ergic3,
6430550D23Rik, Fer1l4, ENSMUSG00000081002, Spag4, Cpne1, Rbm12, Gm28036, Nfs1, Romo1, Rbm39, Phf20, Cnbd2, Scand1, ENSMUSG00000076230, Epb41l1, Gm14225, Aar2, Dlgap4, Gm14169, ENSMUSG00000080880, Gm14276, Tldc2, Samhd1, Src, Blcap,
Ctnnbl1, Vstm2l, 2010009K17Rik, Gm20412, Bpi, Lbp, Gm24411, Snhg17, Gm26003, Ralgapb, Slc32a1, Gm14204, Gm14205, Mir3474, Sack1d, Gm826, Mafb, ENSMUSG00000078955, Plcg1, Zhx3, Emilin3, Chd6, Gm45447, Gm11451, Srsf6,
Ift52, Mybl2, Mir7003, Tox2, Oser1, Fitm2, ENSMUSG00000053353, R3hdml, Ttpal, Serinc3, 0610039K10Rik, Pkig, Ada, Ccn5, Kcnk15, Tomm34, Stk4, Matn4, Sdc4, Sys1, Gm14302, Gm20458, Dbndd2, Wfdc2, Wfdc13,
Dnttip1, Wfdc3, Snx21, Zswim1, Ctsa, Neurl2, Pltp, Pcif1, Zfp335, Zfp335os, Slc12a5, Ncoa5, Slc35h1, Elmo2, Slc13a3, Trp53rka, Eya2, ENSMUSG00000085274, Gm11465, Zmynd8, ENSMUSG00000092796, Sulf2, Gm14268, Gm14267, Prex1,
ENSMUSG00000088063, Trp53rkb, Arfgef2, Ddx27, Znfx1, Rnf114, Ube2v1, ENSMUSG00000085914, Gm20431, Peds1, A530013C23Rik, Gm14321, Pard6b, Gm52960, ENSMUSG00000087648, Adnp, Mocs3, Dpm1, ENSMUSG00000093752, Kcng1, Nfatc2, Atp9a, Gm25214, Zfp217, Dok5,
Mims2, Aurka, Cstf1, Gcnt7, Fam209, Tfap2c, Bmp7, Spo11, Rbm38, ENSMUSG00000087382, Pck1, Vapb, Gm18917, Gnas, Gnasas1, ENSMUSG00000099106, Ctsz, Sycp2, Ppp1r3d, Fam217b, Taf4, 4921531C22Rik, Lsm14b, Mtg2, Gm17180,
Hrh3, Osbpl2, Rps21, Mir3091, Cables2, Gata5os, Gata5, Slco4a1, Ntsr1, Mrgbp, Col9a3, Tcfl5, Gid8, Dido1, Slc17a9, Bhlhe23, ENSMUSG00000087550, Mir124a-3, ENSMUSG00000098051, Nkain4, Gm14341, Arfgap1, Chrna4, Kcnq2, Ptk6,
Gmeb2, Rtel1, Lime1, Slc2a4rg-ps, Tpd52l2, Dnajc5, Prpf6, Tcea2, Rgs19, Polr3k, ENSMUSG00000083397, Pex2, Zc2hc1a, Il7, Gm16685, Hey1, Tpd52, 4930539M17Rik, Zbtb10, Zfp704, Fabp5, Snx16, Ralyl, ENSMUSG00000102215, Lrrcc1,
Ca2, Bhlhe22, Pde7a, ENSMUSG00000082766, BC002189, Crh, Hltf, Mir3092, Fndc3b, Pld1, Tnik, Eif5a2, 1700112D23Rik, Actrt3, Sec62, ENSMUSG00000097786, Phc3, Mir7008, Cldn11, Zmat3, Gm36990, Kcnmb3, Zfp639, Gnb4, Actl6a,
Usp13, Pex5l, ENSMUSG00000106584, ENSMUSG00000077559, Fxr1, Gm43077, Atp11b, Dcun1d1, ENSMUSG00000085655, Acad9, Zfp267, Exosc9, Bbs7, Trpc3, Bltp1, Afg2a, Nudt6, 1700017G19Rik, Intu, Slc25a31, Plk4, Mfsd8, Abhd18, Gm2011, 6430590A07Rik,
ENSMUSG00000105297, Jade1, D3Ertd751e, Sclt1, Elf2, 4930577N17Rik, Naa15, Rab33b, Gm38160, 5031434O11Rik, Gm38200, Gm37675, ENSMUSG00000102808, Gm37170, Cog6, Lhfpl6, Gm42901, ENSMUSG00000105481, Frem2, Ufm1, Smad9, Spart, Dclk1, Nbea, Commd2,
Rnf13, Gm43730, Siah2, 4930593A02Rik, Mbnl1, Miso1, Slc33a1, Gmps, A330015K06Rik, Tiparp, 4931440P22Rik, ENSMUSG00000103620, Ccnl1, Gm37305, Ptx3, Veph1, Shox2, Rsrc1, Mlf1, Mfsd1, ENSMUSG00000103206, Schip1, 1110032F04Rik, Gm17641, Ift80,
Smc4, Trim59, Kpna4, B3galnt1, Sptssb, Serpini1, Pdcd10, Golim4, Rapgef2, 6430573P05Rik, ENSMUSG00000103564, Etfdh, 4930579G24Rik, Tmem144, Gria2, Gucy1b1, Gucy1a1, Map9, Npy2r, Rbm46, ENSMUSG00000102595, Sfrp2, Mnd1, Trim2, Fbxw7,
Glt28d2, Gm37240, ENSMUSG00000106508, Sh3d19, Snord73a, Snord73b, Rps3a1, Gm37933, Lrba, Mab21l2, Gm37876, Gm37855, Etv3l, Arhgef11, ENSMUSG00000093230, Pear1, Ntrk1, Prcc, Bcan, Ttc24, Iqgap3, Mef2d, 1700113A16Rik, ENSMUSG00000097428, ENSMUSG00000097280,
Mir3093, Gm3764, Mir9-1, Rhbg, Cct3, Tsacc, Smg5, ENSMUSG00000096792, Pmf1, Slc25a44, Mir7011, Sema4a, Lmna, Gm37584, Mex3a, Ubqln4, Lamtor2, Arhgef2, Khdc4, Gm43714, Gon4l, ENSMUSG00000065236, Msto1, Ash1l, Rusc1,
Gm22935, Fdps, ENSMUSG00000105204, Hcn3, Entrep3, Gm43737, Mtx1, Thbs3, Trim46, Krtcap2, Dpm3, Efna1, Efna4, ENSMUSG00000097004, Adam15, ENSMUSG00000074467, Dcst1, Zbtb7b, Pbxip1, Pmvk, Adar, Ube2q1, 4632404H12Rik, Il6ra, Gm42809,
Atp8b2, Hax1, Gm19710, Ltap1, Ubap2l, Gm53012, Nup210l, Jtb, Gatad2b, ENSMUSG00000105350, Slc27a3, Npr1, Snapin, S100a16, S100a3, S100a6, Sprr1a, S100a10, Them4, Rorc, Gm38411, Tdrkh, ENSMUSG00000097515, Gm42463, Mrpl9,
Oaz3, Riiad1, Snx27, Cgn, Pogz, ENSMUSG00000085956, Psmd4, Pip5k1a, Mir8099-1, Sema6c, Gabpb2, Gm16740, Anxa9, Setdb1, Gm37500, Gm4349, Hormad1, Golph3l, Gm42671, Mcl1, Adamtsl4, Tars2, Rprd2, Prpf3, Gm26594,
Ciart, BC028528, Ca14, Anp32e, ENSMUSG00000106640, Plekho1, Vps45, Bola1, H2ac21, H2bc21, H2ac20, Gm15444, ENSMUSG00000106431, H2ac19, ENSMUSG00000106587, H4c14, Gm38227, ENSMUSG00000097299, ENSMUSG00000097539, ENSMUSG00000097041, Polr3gl, Pex11b, Gm42957, Ankrd35, Gm42782,
Chd1l, Gm43075, Fmo5, Prkab2, ENSMUSG00000105245, Pde4dip, Sec22b, Gm15999, Gm42819, Zfp697, Wars2, Gm42938, Gm42538, Gm43135, Slc22a15, A230001M10Rik, Tspan2, Tspan2os, Sike1, Csde1, Dennd2c, Hipk1, Magi3, ENSMUSG00000104768, Lrig2,
ENSMUSG00000105659, Slc16a1, Gm24223, Gm43584, Ppm1j, Rhoc, St7l, Capza1, Wnt2b, Kcnd3, Kcnd3os, Inka2, Rap1a, ENSMUSG00000104835, Lrif1, Kcna3, ENSMUSG00000050179, Kcnc4, Slc6a17, Csf1, ENSMUSG00000105944, Gstm7, Gstm3, Gstm2, Gm12502,
Ampd2, Gm12500, Amigo1, Atxn7l2, Sort1, Gm12523, Psrc1, Gm12522, Sars1, Cfap276, Elapor1, Tmem167b, Clcc1, Gm27244, Henmt1, ENSMUSG00000051638, Prmt6, ENSMUSG00000105509, Rnpc3, Extl2, Slc30a7, Slc72a1, Slc35a3, Gm42892, Gm9353,
Tlcd4, Alg14, ENSMUSG00000106455, Cnn3, Gm42928, Gm42929, Gm43607, F3, Gm43823, Abcd3, Arhgap29, Abca4, Dnttip2, ENSMUSG00000057359, Mir760, ENSMUSG00000105057, Fnbp1l, Pde5a, 4930447N08Rik, Arln, 4933405D12Rik, Synpo2, Prss12, ENSMUSG00000105784, Snora24,
ENSMUSG00000104960, Ndst3, ENSMUSG00000086679, Ank2, Gm16958, Neurog2, Alpk1, Tifa, Ap1ar, Gm43653, Pitx2, Gar1, Cfi, Rpl34, Gm42997, Papss1, Aimp1, Tbck, Ints12, Gstcd, Ppa2, Gm43254, Nfkb1, Ppp3ca, H2az1,
ENSMUSG00000105676, Dnajb14, Gm43691, Gm43725, Eif4e, Mir1956, Gm43723, Bmpr1b, Pdlim5, Kyat3, Gtf2b, Gm43445, Selenof, Hs2st1, Znhit6, Ccn1, ENSMUSG00000097183, 2410004B18Rik, Syde2, Mcoln2, Lpar3, Ctbs, Spata1, Gng5, Dnase2b,
ENSMUSG00000048652, Ttll7, Gm43573, Dnajb4, Fubp1, Nexn, Usp33, Zzz3, Ak5, Gm40182, Asb17os, Msh4, Acadm, Slc44a5, Ptger3, 1810013D15Rik, Cth, Ankrd13c, Srsf11, Lrrc40, Gm43362, Depdc1a, Tmem68, Tgs1, Lyn,
Rps20, Gm24016, Plag1, Chchd7, Penk, ENSMUSG00000085996, Bpnt2, Fam110b, Sdcbp, Rab2a, Gm11809, ENSMUSG00000085558, Plekhf2, Ndufaf6, Ccne2, Virma, Rad54b, Gem, Pdp1, 1700123M08Rik, Tmem67, Triqk, Otud6b, Pip4p2, Tmem64,
Nbn, Osgin2, Ripk2, Parail, Cpne3, Rmdn1, Wwp1, Ttpa, Ccnc, Usp45, Faxc, Fbxl4, Klhl32, Ufl1, Manea, Gm11915, Mdn1, ENSMUSG00000081592, Rragd, Ube2j1, 4933421O10Rik, Pm20d2, Srsf12, Pnrc1, Cnr1,
Slc35a1, Zfp292, Gm12361, Mob3b, C9orf72, ENSMUSG00000084828, Aco1, Ndufb6, Aptx, B4galt1, Spink4, Nfx1, Aqp7, Gm25637, Aqp3, Gm22888, Ubap2, Kif24, Nudt2, Myorg, ENSMUSG00000087623, Dnai1, Enho, Gm12406, Cntfr,
Il11ra1, Rpp25l, Ccl27a, Phf24, Dnajb5, Stoml2, Unc13b, Rusc2, Cd72, Ccdc107, Rmrp, ENSMUSG00000087142, ENSMUSG00000085351, Npr2, ENSMUSG00000092675, Hint2, Or13j1, Hrct1, Reck, Glipr2, Gne, Rnf38, Pax5, Zcchc7, Zbtb5,
1700055D18Rik, Polr1e, Fbxo10, Tomm5, Trmt10b, Slc25a51, ENSMUSG00000088892, Shb, ENSMUSG00000085876, Tdrd7, ENSMUSG00000088069, Ncbp1, Tstd2, Xpa, Foxe1, ENSMUSG00000087383, Trmo, Nans, Gm22247, Coro2a, Anks6, Nr4a3, Stx17, Erp44, Invs,
Tmeff1, Zfp189, Mrpl50, Pgap4, Rnf20, Grin3a, Smc2, Smc2os, Nipsnap3b, Lexis1, Mexis, Slc44a1, Fsd1l, n-R5s185, Zfp462, Gm12512, Rad23b, ENSMUSG00000084144, Gm12511, Elp1, Abitram, Tmem245, Frrs1l, Ptpn3, Pakap,
D630039A03Rik, Txn1, Svep1, Lpar1, Ecpas, Zkscan16, Dnajc25, Gm12593, Ugcg, Susd1, E130308A19Rik, Slc31a2, ENSMUSG00000096713, Prpf4, Cdc26, Rnf183, Hdhd3, Alad, Pole3, 4933430I17Rik, Rgs3, Col27a1, Akna, Whrn, Atp6v1g1,
ENSMUSG00000065913, ENSMUSG00000083943, Pappa, Trim32, Megf9, Tle1, C630043F03Rik, Kdm4c, ENSMUSG00000085482, Dmac1, Lurap1l, Mpdz, Zdhhc21, Frem1, Gm11185, Snapc3, Psip1, Ccdc171, Cntln, Acer2, Slc24a2, Mllt3, Gm12631, Hacd4, Gm49890,
ENSMUSG00000107513, Gm12608, ENSMUSG00000098669, Dmrta1, Caap1, Junos, Hook1, 9530080O11Rik, Cyp2j13, Cyp2j9, ENSMUSG00000085710, Nfia, ENSMUSG00000082388, Tm2d1, ENSMUSG00000088548, Patj, I0C0044D17Rik, Atg4c, ENSMUSG00000070891, Foxd3, Gm12682, Itgb3bp, Pgm1, Jak1, Ak4,
Dnajc6, Leprot, Pde4b, Sgip1, Mier1, Dnai4, Oma1, Prkaa2, Usp24, Gm12744, Cimap2, Ttc22, Ttc4, Acot11, Cyb5rl, Mrpl37, Cdcp2, Tmem59, Tceanc2, Ndc1, Lrp8, Lrp8os3, Magoh, Czib, Scp2,
Coa7, Shisal2a, Tut4, Orc1, Prpf38a, Cc2d1b, Gm12743, Gm20731, Kti12, Osbpl9, Ttc39a, Ttc39aos1, Faf1, Dmrta2, ENSMUSG00000085256, Tal1, Pdzk1ip1, Efcab14, Atpaf1, Mob3c, Mknk1, Faah, Lrrc41, Uqcrh, Rad54l,
Lurap1, ENSMUSG00000028700, Tspan1, Mast2, Gpbp1l1, Ccdc17, C530005A16Rik, Nasp, Prdx1, Mutyh, Toe1, Rpl36-ps8, Hectd3, ENSMUSG00000086890, Eif2b3, Dynlt4, Btbd19, Best4-ps, Gm22980, Snord38a, Rps8, Gm26330, Snord55, Kif2c, Tmem53,
Armh1, Rnf220, ENSMUSG00000087228, Slc6a9, Artn, St3gal3, Elovl1, Slc2a1, Svbp, Ybx1, Ccdc30, Ppcs, Zmynd12, Rimkla, Gm12957, Guca2b, Hivep3, Foxo6os, Ctps1, Cited4, Exo5, Col9a2, Zmpste24, Rlf, ENSMUSG00000083494,
Mfsd2a, ENSMUSG00000086443, Mycl, Bmp8b, Ppie, Hpcal4, Heyl, Pabpc4, Gm25788, Gm22154, Ndufs5, Akirin1, Rragc, Gm12905, Fhl3, Sf3a3, Mir697, Inpp5b, Mir698, Mtf1, ENSMUSG00000084526, Maneal, Cdca8, Airim, Gnl2,
Dnali1, Snip1, Zc3h12a, Stk40, Eva1b, Mnmip1, Trappc3, Col8a2, Adprs, Tekt2, Ago3, Ago1, Ago4, Clspn, 5730409E04Rik, Psmb2, Tfap2e, Gm25604, Gm12939, Zmym1, Zmym6, Tmem35b, Dlgap3, Gja4, Gjb4,
Gm12947, Gm12968, Rnf19b, 1700086P04Rik, Rbbp4, Zbtb8os, Dcdc2b, Ccdc28b, Kpna6, Khdrbs1, Ptp4a2, ENSMUSG00000073753, Adgrb2, Zcchc17, Snrnp40, Nkain1, Tmem200b, Gm50475, Epb41, ENSMUSG00000070717, Oprd1, Gm13215, Gmeb1, Rab42, Snora16a,
Snhg12, ENSMUSG00000105911, Trnau1ap, Snora73a, Snhg3, Phactr4, Med18, Sesn2, Dnajc8, Gm24762, Eya3, Smpdl3b, Rpa2, Stx12, Gm13033, Fam76a, Ahdc1, Wasf2, Mir7017, Map3k6, Sytl1, Wdtc1, Slc9a1, Mir5122, Tent5b,
Trnp1, Gpatch3, Gpn2, Zdhhc18, Pigv, Rps6ka1, Hmgn2, Gm13061, Lin28a, Crybg2, Sh3bgrl3, Cep85, Zfp593os, Zfp593, Pdik1l, Pafah2, Stmn1, ENSMUSG00000092812, ENSMUSG00000083001, Paqr7, Aunip, Selenon, Mir6403, Man1c1, Ldlrap1,
Maco1, Rsrp1, Syf2, Clic4, Ncmap, Mir700, ENSMUSG00000080474, Ifnlr1, Il22ra1, Srsf10, Cnr2, Hmgcl, Gale, Lypla2, Pithd1, E2f2, Asap3, Tcea3, Hnrnpr, Gm27022, ENSMUSG00000066178, Luzp1, Kdm1a, Lactbl1, Ephb2,
Gm23834, Wnt4, Cdc42, ENSMUSG00000101493, 1700013G24Rik, Hspg2, Usp48, Rap1gap, Alpl, Sh2d5, Kif17, Ddost, Pink1, ENSMUSG00000098364, AB041806, Fam43b, ENSMUSG00000083326, Pla2g2c, Ubxn10, Pla2g5, Pla2g2e, Otud3, Rnf186, Nbl1, Capzb,
Akr7a5, Slc66a1, ENSMUSG00000092909, Gm52956, Mrto4, Emc1, Ubr4, Iffo2, Aldh4a1, Igsf21, Arhgef10l, Rcc2, Sdhb, Atp13a2, Crocc, Gm13047, Szrd1, Fbxo42, Cplane2, Arhgef19, Epha2, ENSMUSG00000093180, Hspb7, Spen, ENSMUSG00000048406,
AI507597, Plekhm2, Rsc1a1, Ddi2, Agmat, Dnajc16, Casp9, Ctrcos, Efhd2, Gm29367, Fhad1os1, 4930455G09Rik, Gm13053, Tmem51, Tmem51os1, Gm13062, Dhrs3, Tnfrsf1b, Gm13135, Miip, Fv1, 2510039O18Rik, Nppb, Fbxo6, Ubiad1,
ENSMUSG00000086606, Cenps, Ube4b, Gm13071, Ctnnbip1, Pik3cd, Slc25a33, Spsb1, Gm13090, Camta1, Thap3, Phf13, Nol9, Tas1r1, Plekhg5, Espn, Acot7, Icmt, Rnf207, Chd5, Gm13645, Dffb, Cep104, Smim1, Trp73,
Tprg1l, Megf6, Arhgef16, Prdm16, Prdm16os, Ttc34, Prxl2b, Hes5, Gm20421, Pank4, Plch2, Gm10564, Pex10, Rer1, Morn1, Ski, Faap20, Prkcz, Gabrd, 5830444B04Rik, Gnb1, Nadk, Slc35e2, Cdk11b, Gm16023,
Mib2, Fndc10, Ssu72, Tmem240, 1500002C15Rik, Atad3a, Atad3aos, Ccnl2, Aurkaip1, Mxra8, Mxra8os, Dvl1, Ints11, Cptp, Acap3, Pusl1, Ube2j2, Sdf4, B3galt6, Tnfrsf4, Gm37090, Gm16008, Mir200a, Mir200b, Ttll10,
Gm13648, Rnf223, Agrn, AW011738, Plekhn1, Noc2l, Samd11, ENSMUSG00000111895, Cdk6, Pex1, Rbm48, Akap9, Gm43623, Cdk14, Cldn12, Gtpbp10, Steap2, Steap1, Adam22, Dbf4, Slc25a40, Rundc3b, Abcb1a, Abcb1b, Gm5106,
Abcb4, Tmem243, Elapor2, Gm15734, Sema3a, Sema3e, Cacna2d1, Gm21009, Gm29254, Phtf2, Tmem60, Rsbn1l, A630072M18Rik, Ptpn12, Gsap, Fgl2, Fam185a, Ccdc146, Armc10, Fbxl13, Napepld, Pmpcb, Psmc2, Dnajc2, Slc26a5,
Orc5, 6030443J06Rik, Gm42948, 5031425E22Rik, ENSMUSG00000088359, Gm43566, Rint1, ENSMUSG00000086697, Gm55896, Snhg26, Hycc1, Kcnh2, Abcb8, Asic3, Fastk, Tmub1, ENSMUSG00000105858, Agap3, ENSMUSG00000104190, Drc11l, Abcf2, Mir671, Smarcd3, Crygn, Rheb,
Prkag2os2, Prkag2, 2900005J15Rik, Galnt11, ENSMUSG00000054116, Gm43141, Actr3b, ENSMUSG00000090671, Paxip1, Insig1, Gm26608, En2, Cnpy1, Rbm33, 9530036O11Rik, Rnf32, Lmbr1, ENSMUSG00000097561, Nom1, Ube3c, Dnajb6, Tyms, Gm4961, Hadha, Hadhb,
Selenoi, Drc1, Gm9899, Kcnk3, Slc35f6, Mir5625, Cenpa, Gm43808, Agbl5, Ost4, Cgref1, Abhd1, Preb, Tcf23, Slc5a6, Atraid, Slc30a3, Gm9924, ENSMUSG00000107265, Ucn, ENSMUSG00000101678, Gtf3c2, Eif2b4, Snx17, Zfp513,
Ppm1g, Gpn1, ENSMUSG00000107142, Gm43809, Fosl2, Plb1, Ppp1cb, Gm43312, Yes1, ENSMUSG00000107277, Gm15614, Gm43852, Pisd, Ywhah, Slc5a1, Maea, Uvssa, Nkx1-1, Slbp, ENSMUSG00000106834, Tmem129, Tacc3, Fgfr3, Letm1, Nsd2,
Mir7024, Nicol1, Mxd4, Zfyve28, Cfap99, Gm43458, Rnf4, Fam193a, Tnip2, Sh3bp2, Slc75a1, Htt, Rgs12, Mir3097, Gm43791, Hgfac, Dok7, E130018O15Rik, Hmx1, Trmt44, Sh3tc1, Psapl1, Grpel1, 2210406O10Rik, Tada2b,
Cfap184, Tbc1d14, D5Ertd579e, Bloc1s4, Gm43701, Gm40318, Mrfap1, Ppp2r2c, Jakmip1, Crmp1, Evc, Zbtb49, Lyar, Tmem128, Slc2a9, Wdr1, Zfp518b, Hs3st1, Rab28, Nkx3-2, Bod1l, ENSMUSG00000107259, Cpeb2, Fbxl5, Gm43182,
Gm43184, Gm43183, Med28, Fam184b, 9630001P10Rik, Gm43367, Ncapg, 1600023N17Rik, Lcorl, ENSMUSG00000105459, Kcnip4, Ppargc1a, Dhx15, 9230114K14Rik, C130083M11Rik, Lgi2, 8030423F21Rik, Sepsecs, Pi4k2b, Zcchc4, Slc34a2, ENSMUSG00000090642, Sel1l3, Smim20, Tbc1d19,
Stim2, Pcdh7, Gm17977, Arap2, Nwd2, 5830416I19Rik, Pgm2, Tbc1d1, Fam114a1, Mir574, Rfc1, Lias, Rpl9, Ugdh, Gm24399, Pds5a, N4bp2, ENSMUSG00000106978, Rbm47, Gm26725, Apbb2, Uchl1, Uchl1os, Limch1, ENSMUSG00000080601,
Tmem33, Gm40314, Shisa3, ENSMUSG00000106947, Atp8a1, Gm5108, Guf1, ENSMUSG00000107291, Gnpda2, Gabra2, Nfxl1, Slc10a4-ps, Nipal1, Gm43499, Slain2, ENSMUSG00000052154, Slc10a4, Zar1-ps, 1700071G01Rik, Fryl, Dcun1d4, Spata18, Usp46, Snora26, Dancr,
Gm43416, Lnx1, Gm15985, Gsx2, Pdgfra, Gm42802, Gm42803, Srd5a3, Tmem165, Nmu, Aasdh, Ppat, Paics, Srp72, Spmap2l, Hopx, ENSMUSG00000087541, Spink2, Rest, Mir5098, Polr2b, Noa1, Gm34728, Cenpc1, Utp3,
Rufy3, Grsf1, Dck, Gm43086, Ereg, Gm19610, Btc, Parm1, ENSMUSG00000096726, Rchy1, Thap6, G3bp2, Uso1, Ppef2, Gm23031, ENSMUSG00000088777, Nup54, Scarb2, Fam47e, Ccdc158, Shroom3, Septin11, Gm43173, ENSMUSG00000107092, Cnot6l,
Mrpl1, Bmp2k, Gm9484, Paqr3, Gm8041, ENSMUSG00000045238, Fgf5, Cfap299, Gm35172, Vamp9, Hnrnpdl, Sec31a, 5430416N02Rik, ENSMUSG00000098711, ENSMUSG00000098793, Gm42690, Cops4, Coq2, Hpse, Nkx6-1, Arhgap24, Slc10a6, 1700016H13Rik, Klhl8, Nudt9,
Gm43545, Pkd2, Thoc2l, Lrrc8c, Zfp644, Gm28039, Hfm1, Gm22557, Brdt, ENSMUSG00000089628, 1700028K03Rik, Glmn, Rpap2, Gm26692, ENSMUSG00000105421, Gfi1, Dipk1a, Ccdc18, Tmed5, Dr1, Gm42518, Pde6b, Pcgf3, Cplx1, Tmem175,
Gak, Dgkq, Idua, Fgfrl1, ENSMUSG00000106028, ENSMUSG00000049477, Ankle2, ENSMUSG00000104970, P2rx2, Fbrsl1, Pus1, Ulk1, Ttc28, Gm43676, ENSMUSG00000099130, Mn1, Gm26953, ENSMUSG00000098395, ENSMUSG00000099235, Miat, ENSMUSG00000099010, Tpst2, Tfip11, Srrd, Hps4,
Ccdc121rt3, ENSMUSG00000105735, Ficd, Sart3, Iscu, Tmem119, Gm17122, Gm43336, Coro1c, Ssh1, Gm42913, Alkbh2, Ung, Acacb, Myo1h, Mir7027, ENSMUSG00000086302, Fam222a, Gltp, Tchp, Git2, Mir6240, Gm9936, 2210016L21Rik, Gm10401,
Unc119b, Mlec, Cabp1, Pop5, Gm13831, Coq5, Gm13829, Dynll1, ENSMUSG00000086368, Triap1, Gatc, Cox6a1, ENSMUSG00000107288, Sirt4, Pxn, Rab35, 1110006O24Rik, Mir7030, Bicdl1, Cit, Gm42471, Prkab1, Srrm4, Taok3, Pebp1,
Vsig10, ENSMUSG00000072688, Rfc5, ENSMUSG00000086075, Ksr2, Nos1, Fbxw8, Hrk, Gm30657, Gm43275, Tbx3, Gm5563, Tbx5, ENSMUSG00000107063, Rbm19, Gm10390, ENSMUSG00000080412, Sds, Gm15690, Plbd2, ENSMUSG00000106825, Ddx54, Rita1, Rasal1, Gm15749,
Dtx1, Oas3, Gm43069, Gm42930, Ptpn11, Hectd4, Trafd1, Gm42020, Naa25, Mapkapk5, Adam1a, Gm42878, Aldh2, Gm42879, Atxn2, Gm43571, Mir7031, Pheta1, Cux2, Ppp1cc, Pptc7, Arpc3, Mir8115, Camkk2, Gm43684,
Anapc5, Rnf34, Kdm2b, A930024E05Rik, Orai1, ENSMUSG00000106555, AI480526, Setd1b, Gm15857, Gm23458, Mlxip, Gm15747, Gm15751, B3gnt4, Diablo, Clip1, Gm43797, Gm42651, Zcchc8, Denr, Ccdc62, Hip1r, Gm43661, Ogfod2, ENSMUSG00000085433,
Arl6ip4, Pitpnm2, Mphosph9, Mtrfr, Cdk2ap1, Rilpl2, Snrnp35, Tmed2, Ddx55, Gtf2h3, Eif2b1, ENSMUSG00000088650, Dnah10, ENSMUSG00000106082, Gm43777, Ccdc92, Zfp664, Ncor2, Gm32585, Scarb1, Ubc, Gm10382, Aacs, Tmem132b, Slc15a4,
Gm43474, Fzd10os, Fzd10, Piwil1, ENSMUSG00000105483, Adgrd1, Mmp17, Mrps17, Nipsnap2, Psph, Cct6a, Gm42790, Phkg1, Nupr2, Gusb, Asl, Tpst1, Kctd7, Rabgef1, Tmem248, Gm6598, Sbds, Tyw1, Caln1, Castor2,
Gm15627, Rcc1l, B230377A18Rik, ENSMUSG00000077437, Clip2, Gm42884, Syna, Mir7228, Rfc2, Eif4h, Eln, ENSMUSG00000107318, ENSMUSG00000107322, Gm50473, Cldn3, Wbscr25, Abhd11, Gm43372, Abhd11os, Stx1a, Bud23, Dnajc30, Bcl7b, Baz1b, Fzd9,
ENSMUSG00000106913, Trim50, Hip1, Rhbdd2, Por, Gm16061, Srrm3, ENSMUSG00000095502, Ssc4d, Zp3, Upk3b, Polr2j, Lrwd1, Alkbh4, Orai2, Prkrip1, ENSMUSG00000086220, Mir721, ENSMUSG00000092402, Col26a1, 4933404O12Rik, Plod3, Znhit1, Slc12a9, Ephb4,
ENSMUSG00000106476, Pop7, 9130604C24Rik, Epo, Gnb2, ENSMUSG00000090873, Actl6b, Tfr2, Mospd3, ENSMUSG00000105408, Sap25, Irs3, Agfg2, Spacdr, Zcwpw1, Zscan21, Zfp113, Mir25, Mir106b, Mir93, Lamtor4, Gpc2, Stag3, Gm43720, A430033K04Rik,
Fam20c, Sun1, Get4, Adap1, Cyp2w1, Cox19, Gper1, ENSMUSG00000095016, Chlsn, Zfand2a, Uncx, Gm42424, Micall2, Mir7037, Mafk, Tmem184a, ENSMUSG00000087248, Mad1l1, Snx8, Kif19b, Chst12, Lfng, Gm43703, Iqce, Brat1,
Amz1, Gna12, Sdk1, Radil, Mmd2, Tnrc18, ENSMUSG00000097559, Rnf216, Spdye4b, Rbak, Zfp316, BC030343, Zfp853, Ints15, Gm42501, Zdhhc4, ENSMUSG00000089889, Grid2ip, Rac1, Fam220a, Smim10l3, Usp42, ENSMUSG00000097287, Eif2ak1, Aimp2,
ENSMUSG00000079109, ENSMUSG00000091351, Lmtk2, Bhlha15, Bri3, Gm15708, Baiap2l1, Dmrt1i, Smurf1, Gm43561, Arpc1a, Pdap1, Bud31, Zfp655, Cdk8, Gpr12, Rpl21, Rasl11a, Gtf3a, Lnx2, Polr1d, Rps10-ps4, Plut, ENSMUSG00000057157, ENSMUSG00000107037,
Pan3, Flt1, ENSMUSG00000107079, Slc46a3, Mtus2, Gm15721, Slc7a1, 4930505K14Rik, 8430423G03Rik, Gm42791, 5930430L01Rik, Gm15406, Gm15408, Hmgb1, Gm42788, ENSMUSG00000024437, Uspl1, Mm2pr, Gm43150, Tex26, Brca2, N4bp2l1, N4bp2l2, Stard13, Vps50,
Pon2, Pdk4, Dync1i1, Dlx6, Dlx5, Sdhaf3, Gm26774, Tac1, C1galt1, Mios, Rpa3, Umad1, Gm45062, Glcci1, A430035B10Rik, Coxfa4, Foxp2, Mdfic, Tes, Gm15473, Met, Capza2, ENSMUSG00000098570, Wnt2, Lsm8,
ENSMUSG00000106874, Fam3c, Ptprz1, Aass, Lmod2, Pot1a, Grm8, ENSMUSG00000043340, Gm42547, Zfp800, Gm5303, Gcc1, Arf5, Snd1, Gm37940, Lep, Rbm28, Prrt4, Impdh1, Gm26021, Hilpda, Kcp, ENSMUSG00000097137, Ahcyl2, ENSMUSG00000087846,
1700012C14Rik, Cep41, ENSMUSG00000099073, Gm44296, Mest, Mir29b-1, Mir29a, Gm27019, Gm13833, Podxl, Gm43154, Chchd3, Exoc4, Gm1401, Lrguk, Akr1b1, Akr1b8, Bpgm, Cald1, Agbl3, Wdr91, Slc23a4, Nup205, Stmp1, Mtpn,
Dgki, Creb3l2, D630045J12Rik, ENSMUSG00000106836, Fmc1, Luc7l2, Klrg2, Hipk2, Gm42962, 1700025N23Rik, 4930599N23Rik, Slc37a3, Mkrn1, Gm10244, Gm25402, Dennd2a, Ndufb2, Gm16272, Mrps33, Tmem178b, Gm26833, Zyx, Gm44284, Arhgef5, Gm44731,
Nobox, Ezh2, Zfp786, Zfp398, Zfp282, Zfp212, Zfp783, Zfp956, Zfp777, ENSMUSG00000092928, Krabd3, Gm16630, Zfp467, Sspo, Zfp862-ps, Zfp775, AI854703, Tra2a, Ccdc126, Stk31, Pals2, Gsdme, Osbpl3, Cycs, 5430402O13Rik,
Spmip4, ENSMUSG00000108236, Nfe2l3, Cbx3, Snx10, Hoxa1, Hotairm1, ENSMUSG00000098537, Hoxa2, Hoxaas2, Gm29430, Hoxa5, Hoxa9, Hoxa10, Evx1, Tax1bp1, Gm43966, Jazf1, Gm16499, Chn2, Prr15, 9130019P16Rik, Scrn1, Fkbp14, Plekha8,
Mturn, Gm28402, Znrf2, Nod1, Gars1, Aqp1, Pde1c, Avl9, Nt5c3, Vmn1r4, Ppm1k, Herc6, Lancl2, Vopp1, Abcg2, Herc3, Atoh1, Prdm5, ENSMUSG00000085689, Serbp1, Eif2ak3, Foxi3, Thnsl2, Gm44427, Krcc1
